PRKG1 (protein kinase cGMP-dependent 1)
Homo sapiens, KEA3, STRING library

Content: functional partners from STRING

Associated proteins (2038):
A1BG-AS1, AAK1, AASDH, ABCC4, ABCC8, ABHD5, ABT1, ACACA, ACAN, ACE, ACHE, ACLY, ACO1, ACO2, ACP1, ACP5, ACSL1, ACSS2, ACTA1, ACTA2, ACTB, ACTC1, ACTG1, ACTG2, ACVR1,
ACVR2A, ACVR2B, ADA, ADAMTSL1, ADCK1, ADCK2, ADCK5, ADCY1, ADCY10, ADCY2, ADCY3, ADCY4, ADCY5, ADCY6, ADCY7, ADCY8, ADCY9, ADGB, ADGRL3, ADH1A, ADH1B, ADH1C, ADH4, ADH5, ADH6,
ADH7, ADIPOQ, ADK, ADM, ADORA1, ADORA2A, ADORA2B, ADORA3, ADPGK, ADRA1A, ADRA1B, ADRA1D, ADRA2A, ADRA2B, ADRA2C, ADRB1, ADRB2, ADRB3, AFP, AGFG1, AGL, AGO2, AGPAT2, AGTR1, AGTR2,
AIF1, AK1, AK3, AK4, AKAP1, AKAP13, AKAP5, AKAP6, AKAP7, AKT1, AKTIP, ALB, ALDH1L1, ALDH2, ALDH7A1, ALDOA, ALDOB, ALK, ALPL, ANAPC1, ANAPC4, ANGPT1, ANK1, ANK2, ANKRD2,
ANKRD23, ANKRD44, ANKS1B, ANKUB1, ANOS1, ANTXR1, ANTXR2, ANXA2, ANXA5, ANXA7, AOX1, APAF1, APOB, APOE, APP, APPBP2, APPL1, APRT, AQP1, AQP2, AQP3, AQP4, AQP5, AR, ARF1,
ARF3, ARF4, ARF5, ARF6, ARG1, ARG2, ARHGAP27, ARHGDIA, ARHGEF1, ARHGEF12, ARHGEF15, ARHGEF19, ARID5B, ARL1, ARL10, ARL11, ARL13B, ARL14, ARL15, ARL16, ARL17A, ARL17B, ARL3, ARL4A, ARL4C,
ARL4D, ARL5A, ARL5B, ARL5C, ARL6, ARL8A, ARL8B, ARL9, ARMCX2, ARNT, ARPC1A, ARPP19, ARPP21, ARRB1, ARSA, ARSI, ASB14, ASCC1, ASCL1, ASIC2, ASPA, ASPM, ASTN2, ASXL2, ATF2,
ATF4, ATF6B, ATG4A, ATG4B, ATG4C, ATG4D, ATG5, ATM, ATP10A, ATP10B, ATP10D, ATP11A, ATP11B, ATP11C, ATP1A1, ATP1A2, ATP1A3, ATP1A4, ATP1B1, ATP1B2, ATP1B3, ATP1B4, ATP2A1, ATP2A2, ATP2B1,
ATP2B2, ATP2B3, ATP2B4, ATP5PF, ATP6V0A1, ATP6V0A2, ATP6V0A4, ATP7A, ATP7B, ATP8A1, ATP8A2, ATP8B1, ATP8B2, ATP8B3, ATP8B4, ATR, ATRX, AURKA, AURKB, AUTS2, AVIL, AVP, AVPR2, AXIN1, AXIN2,
B2M, B3GNT5, BACE1, BAD, BAG6, BAZ2B, BBOX1, BBS4, BCAT1, BCKDHB, BCL10, BCL11B, BCL2L1, BCL2L11, BCL6, BDNF, BECN1, BEST1, BGLAP, BGN, BMAL1, BMI1, BMP15, BMP2, BMP4,
BMP6, BMP7, BMPR1A, BMPR2, BMX, BNIP3, BOLA2, BOLA2B, BPGM, BRCA1, BRCC3, BRD3, BRD4, BSCL2, BSN, BSPH1, BST1, CA10, CA2, CA9, CABIN1, CACNA1C, CACNA1D, CACNA1E, CACNA1F,
CACNA1S, CACNA2D1, CALB1, CALB2, CALCA, CALCR, CALD1, CALM1, CALM2, CALM3, CAMK1, CAMK1D, CAMK4, CAND1, CANX, CAP1, CAP2, CAPN1, CAPN10, CAPN11, CAPN12, CAPN13, CAPN14, CAPN15, CAPN2,
CAPN3, CAPN5, CAPN6, CAPN7, CAPN8, CAPN9, CARD11, CASP3, CASP9, CAT, CAV1, CAV2, CAV3, CBFA2T2, CBFA2T3, CBLN4, CBX3, CCBE1, CCDC17, CCDC170, CCL2, CCL26, CCN2, CCNA2, CCNB1,
CCND1, CCNT2, CCR5, CD19, CD24, CD28, CD34, CD38, CD40, CD44, CD47, CD68, CD69, CD86, CDC27, CDC42, CDC42BPA, CDH1, CDH11, CDH13, CDH17, CDH18, CDH2, CDH5, CDK1,
CDK2, CDK4, CDK5, CDKN1A, CDKN2A, CEP104, CES3, CETN3, CFH, CFL1, CFL2, CFTR, CHD7, CHEK1, CHEK2, CHIA, CHKA, CHM, CHML, CHMP3, CHRAC1, CHRM2, CHRM3, CHRM4, CKM,
CLC, CLCN1, CLDN2, CLDN6, CLIC1, CLK3, CLPB, CLTC, CLU, CLYBL, CMPK1, CMPK2, CNBD2, CNGA1, CNGA2, CNGA3, CNGA4, CNGB1, CNGB3, CNNM1, CNNM2, CNNM3, CNNM4, CNOT1, CNP,
CNR1, CNTN2, CNTN3, CNTNAP1, CNTNAP4, CNTNAP5, COASY, COL10A1, COL18A1, COL1A1, COL1A2, COL24A1, COL2A1, COL3A1, COL4A1, COL4A2, COL5A1, COL5A2, COMMD1, COQ8A, COQ8B, CORO1A, CORO1B, CORO1C, CORO2A,
CORO2B, CORO6, CP, CPLANE2, CPQ, CPT1A, CPT1B, CREB1, CREB3, CREB3L1, CREB3L2, CREB3L3, CREB3L4, CREB5, CREBBP, CREM, CRIP2, CRYAB, CRYBA1, CS, CSF1, CSF2, CSF3, CSN3, CSNK1A1,
CSNK1A1L, CSNK1D, CSNK1E, CSRP2, CSTF2T, CTCF, CTH, CTLA4, CTNNA2, CTNNA3, CTNNB1, CTR9, CTRL, CTSA, CXCL10, CXCL12, CXCL8, CXCR4, CXCR5, CYBB, CYCS, CYP19A1, CYREN, CYRIA, CYTIP,
DAPK2, DBH, DCAF13, DCDC2, DCN, DCX, DDAH1, DDC, DDR1, DDX41, DDX60L, DECR1, DGCR8, DHFR, DHX15, DICER1, DIO3, DIRAS1, DIRAS2, DIRAS3, DIS3, DIS3L, DIS3L2, DKK1, DKK2,
DKK3, DKK4, DLG3, DLG4, DLK1, DLL1, DMD, DMP1, DNAAF4, DNAAF6, DNAJB1, DNAJC25, DNAJC27, DNAJC3, DNAJC5B, DNM1, DNM1L, DNM2, DNMT1, DNMT3A, DNTT, DPP4, DPYD, DPYSL2, DRAP1,
DRC9, DRD1, DRD2, DRD3, DRD4, DRD5, DROSHA, DSG1, DSG2, DSP, DSPP, DST, DUSP1, DUSP6, DYNLL1, DYRK1A, E2F5, ECEL1, ECM2, EDIL3, EDN1, EDNRA, EDNRB, EEF1A1, EEF1A2,
EEF1G, EEF2, EFEMP2, EFNA5, EFNB2, EGF, EGFR, EGLN1, EGR1, EGR2, EGR3, EIF4E, EIF5B, ELN, EMD, EMSY, EMX1, EN1, EN2, ENAH, ENO1, ENO2, ENO3, ENO4, ENPEP,
EP300, EPB41L3, EPHA8, EPHX2, EPO, EPRS1, ERAS, ERVW-1, ESM1, ESPN, ESR1, ESR2, ESRRG, ETV2, EWSR1, EXD2, EXO1, EXOSC10, EZH2, EZR, F3, F8, F8A1, F8A2, F8A3,
F9, FAM124A, FANCL, FAS, FASLG, FASN, FAT4, FBL, FBN1, FBN2, FBP1, FBRS, FBXL7, FBXO3, FBXW7, FEN1, FGF10, FGF13, FGF2, FGF4, FGF5, FGF7, FGF8, FGL1, FH,
FHOD1, FHOD3, FKBPL, FLNA, FLNC, FLT3LG, FMN1, FMN2, FN1, FNDC4, FOS, FOXA2, FOXC2, FOXE3, FOXG1, FOXJ1, FOXM1, FOXN1, FOXO1, FOXO3, FOXO4, FOXP2, FOXP3, FRAS1, FRMD6,
FSIP2, FSTL1, FURIN, FUT4, FXYD1, FXYD2, FZD4, G6PC1, G6PD, GAA, GABARAPL2, GABRA2, GABRR1, GABRR3, GAD1, GAK, GALK1, GALM, GALNT10, GALNTL6, GANC, GAP43, GAPDH, GAPDHS, GATA1,
GATA2, GATA3, GATA4, GATA6, GBA1, GBE1, GCA, GCAT, GCG, GCH1, GCHFR, GCK, GDF10, GDF11, GDF15, GDF3, GDF6, GDF7, GDI1, GDI2, GDNF, GEM, GFAP, GFI1, GFPT1,
GFPT2, GGN, GGT1, GGT2P, GGTLC3, GJA1, GJA4, GJA5, GJB2, GJC1, GK, GKAP1, GLA, GLI1, GLI2, GLI3, GLIS3, GLRX, GLRX2, GLS, GLUD1, GLUL, GLYCTK, GMPS, GNA11,
GNA12, GNA13, GNA14, GNA15, GNAI1, GNAI2, GNAI3, GNAL, GNAO1, GNAQ, GNAS, GNAT1, GNAT2, GNAT3, GNAZ, GNB1, GNB2, GNB3, GNB4, GNB5, GNG11, GNGT1, GNRH1, GOLPH3, GPD2,
GPER1, GPI, GPN2, GPR180, GPT, GPT2, GPX1, GRB2, GRHPR, GRIA1, GRIA2, GRIA4, GRIK1, GRIK2, GRIN1, GRIN2A, GRIN2B, GRK2, GRM1, GRM5, GRM7, GRPEL1, GSK3B, GSR, GTF2B,
GTF2H2, GTF2I, GTF2IRD1, GTPBP3, GUCA2A, GUCA2B, GUCY1A1, GUCY1A2, GUCY1B1, GUCY2C, GUCY2D, GUCY2F, GUK1, GUSB, GYS1, GZMB, H2AC20, H2AX, H2BC21, H3-7, H4C2, H6PD, HACD1, HADH, HADHA,
HAND2, HAO1, HAPLN4, HBB, HBEGF, HBS1L, HCCS, HDAC1, HDAC4, HECW2, HELZ2, HEPACAM, HEPH, HES6, HGD, HHEX, HIF1A, HK1, HK2, HKDC1, HMBS, HMCN1, HMGN5, HMOX1, HMOX2,
HNF4A, HOMER1, HOMER2, HOXA9, HPGDS, HPR, HPRT1, HPSE, HRAS, HRC, HSP90AA1, HSP90AB1, HSP90B1, HSPA12A, HSPA12B, HSPA1A, HSPA4, HSPA5, HSPA8, HSPB1, HSPB2, HSPB3, HSPB6, HSPD1, HTR6,
HTR7, HTRA1, HTRA2, HTT, HUNK, IBSP, ICAM1, IDH1, IDH2, IFIT1, IFIT1B, IFIT2, IFIT3, IFIT5, IFNG, IFT80, IFT81, IFT88, IGBP1, IGF1, IGF1R, IGF2, IGF2R, IKBKG, IKZF1,
IL10, IL1B, IL2, IL3, IL4, IL6, IL7, ILK, ILKAP, INS, INSR, INSRR, IP6K1, IP6K2, IP6K3, IPMK, IPO4, IPO5, IRAG1, IREB2, IRS1, IRS2, ISL1, ITGA2B, ITGAM,
ITGAX, ITGB1, ITGB1BP2, ITGB3, ITGB4, ITGB5, ITGB6, ITGB8, ITGBL1, ITPKB, ITPR1, ITPR2, ITPR3, JUN, JUNB, JUND, KCNA2, KCNB1, KCNC1, KCNG1, KCNG4, KCNH1, KCNJ11, KCNJ8, KCNK2,
KCNK3, KCNMA1, KCNMB1, KCNMB3, KCNMB4, KCNN3, KCNN4, KCNT2, KCNU1, KDM1A, KDM6A, KDM6B, KDR, KIDINS220, KIF26A, KIF26B, KIF2A, KIF5B, KIT, KITLG, KLC1, KLC2, KLC3, KLC4, KLF2,
KLF4, KLHL1, KLHL13, KLK3, KMT2A, KNG1, KPTN, KRAS, KRT14, KRT19, KRT5, KRT8, LAD1, LAMA2, LAMA4, LAMC1, LAMP1, LASP1, LBR, LCK, LCN6, LCP2, LDHA, LDHB, LDLR,
LEF1, LEO1, LEP, LGALS4, LGR5, LGSN, LIF, LIN28A, LIPE, LIPJ, LIPK, LMF1, LMNA, LMO2, LMOD1, LNPEP, LOC102724560, LONP1, LONRF2, LONRF3, LOX, LPIN1, LPIN2, LPIN3, LPL,
LRBA, LRP1B, LRP4, LRP5, LRP5L, LRP6, LRRC32, LRRC4C, LRRK2, LSAMP, LTK, MACROD2, MACROH2A1, MAF1, MAGI1, MALRD1, MALT1, MAMDC4, MAP1B, MAP2, MAP2K7, MAP3K2, MAP4, MAPK1, MAPK11,
MAPK12, MAPK13, MAPK14, MAPK15, MAPK3, MAPK4, MAPK6, MAPK7, MAPK8, MAPRE3, MAPT, MARCKS, MARS1, MAST1, MAT2A, MATK, MAX, MB, MBP, MC4R, MDGA2, MDH1, MDH2, MDM2, MED7,
MEF2C, MEGF10, MEGF11, MEGF6, MEIS1, MELK, MEOX2, MET, MFAP5, MFN2, MGAM, MGLL, MGMT, MGP, MINPP1, MLH1, MLKL, MLLT3, MLX, MMD, MME, MMP2, MMP9, MMUT, MN1,
MOCOS, MPLKIP, MPO, MPRIP, MPST, MRAP, MRAP2, MRAS, MRPL43, MRPL44, MRPS24, MSH2, MSH3, MSH6, MSI1, MSN, MSTN, MT-CO1, MTA1, MTOR, MUC1, MUCL3, MX1, MYC, MYCBP2,
MYF5, MYH1, MYH10, MYH11, MYH15, MYH2, MYH3, MYH6, MYH7, MYL1, MYL10, MYL11, MYL12A, MYL12B, MYL2, MYL3, MYL4, MYL5, MYL6, MYL6B, MYL7, MYL9, MYLK, MYLK3, MYO1A,
MYO1B, MYO1C, MYO1D, MYO1E, MYO1G, MYO1H, MYO5B, MYO7A, MYOCD, MYOD1, MYOG, NAA60, NANOG, NANOS3, NCAM1, NCF1, NCOA1, NCOA2, NCOA3, NCOA4, NDUFAB1, NDUFS8, NEB, NEDD4, NEDD4L,
NEFH, NEFL, NEGR1, NES, NF1, NF2, NFASC, NFATC1, NFATC2, NFATC3, NFATC4, NFE2L2, NFIB, NFKB1, NFKB2, NFKBIE, NGF, NGFR, NHERF1, NHERF2, NID1, NIF3L1, NIM1K, NIPSNAP3B, NKRF,
NKX2-2, NKX2-5, NKX6-2, NLGN1, NLRP12, NMUR2, NOG, NONO, NOS1, NOS1AP, NOS2, NOS3, NOSIP, NOTCH1, NOX1, NOX4, NPHP3, NPPA, NPPB, NPPC, NPR1, NPR2, NPR3, NPRL3, NPS,
NPTXR, NPY, NR3C1, NR3C2, NRAS, NRG3, NRXN1, NSF, NT5C2, NT5DC4, NTF3, NTF4, NTHL1, NTN1, NTRK2, NUSAP1, OAS2, OASL, OCLN, ODAD4, OGDH, OGG1, OGT, OLIG2, OPA1,
OPN4, OPRD1, OPRK1, OPRL1, OPRM1, OR10A4, OR2D2, OR2D3, ORAI1, OTC, OTOGL, OXCT1, OXT, P2RX3, P2RY1, P2RY12, P4HB, PAEP, PAICS, PAMR1, PARD3, PARD3B, PARL, PASK, PAX2,
PAX3, PAX6, PAX7, PBK, PBX1, PC, PCDH18, PCK2, PCM1, PCNT, PCSK5, PCSK7, PCSK9, PDCD2, PDE10A, PDE11A, PDE1A, PDE1B, PDE1C, PDE2A, PDE3A, PDE3B, PDE4A, PDE4B, PDE4C,
PDE4D, PDE4DIP, PDE5A, PDE6A, PDE6B, PDE6C, PDE6D, PDE7A, PDE7B, PDE8A, PDE8B, PDE9A, PDF, PDGFRB, PDHA1, PDHB, PDIA2, PDIA3, PDK1, PDK2, PDK3, PDK4, PDLIM3, PDLIM4, PDLIM5,
PDP1, PDPK1, PDS5B, PDZD7, PDZRN3, PEAR1, PECAM1, PELP1, PEMT, PEPD, PER1, PER2, PER3, PFKFB3, PFKFB4, PFKL, PFKM, PFKP, PGAM1, PGAM2, PGAM4, PGC, PGD, PGF, PGK1,
PGK2, PGLS, PGM1, PGM2, PGM3, PGM5, PGP, PGR, PHB1, PHB2, PHEX, PHGDH, PHKA1, PHKA2, PHKB, PHLPP1, PHLPP2, PHOX2B, PI3, PI4KA, PI4KB, PIK3CA, PIK3CB, PIK3CD, PIK3CG,
PIK3R1, PIKFYVE, PIM1, PIM2, PIM3, PIP4K2A, PIP4K2B, PIP4K2C, PIP5K1A, PIP5K1B, PIP5K1C, PIP5KL1, PKLR, PKM, PKP2, PLA2G2A, PLAT, PLAU, PLAUR, PLCB1, PLCB2, PLCB3, PLCB4, PLD1, PLD2,
PLEK, PLG, PLIN1, PLIN2, PLN, PLP1, PLP2, PLXNA4, PM20D1, PMCH, PNP, PNPLA2, POLD3, POLR1A, POLR1B, POLR1C, POLR2A, POLR2B, POLR2C, POLR2F, POLR3A, POLR3B, POMC, POTEF, POU3F4,
POU5F1, POU6F2, PPA1, PPARG, PPARGC1A, PPAT, PPEF1, PPEF2, PPIA, PPID, PPIF, PPL, PPM1D, PPM1K, PPP1CA, PPP1CB, PPP1CC, PPP1R12A, PPP1R12B, PPP1R12C, PPP1R14A, PPP1R16A, PPP1R16B, PPP1R17, PPP1R1A,
PPP1R1B, PPP1R3C, PPP2CA, PPP2CB, PPP2R1A, PPP2R5B, PPP3CA, PPP3CB, PPP3CC, PPP3R1, PPP4C, PPP5C, PPP5D1P, PPP6C, PRDM10, PRDM14, PRDM16, PRDM8, PRDX1, PRDX2, PRDX3, PRDX4, PRDX6, PREB, PRICKLE2,
PRICKLE4, PRKAA1, PRKAA2, PRKACA, PRKACB, PRKACG, PRKAG1, PRKAG2, PRKAG3, PRKAR1A, PRKAR1B, PRKAR2A, PRKAR2B, PRKCA, PRKCSH, PRKD1, PRKDC, PRKG2, PRKN, PRKX, PRL, PRNP, PRRT2, PRRX1, PRTFDC1,
PSAT1, PSEN1, PSIP1, PSMA7, PSMC5, PSMC6, PSMD5, PSPC1, PTCRA, PTEN, PTER, PTF1A, PTGDS, PTGER3, PTGER4, PTGIR, PTGIS, PTGS2, PTH, PTK2, PTPA, PTPN1, PTPN11, PTPN4, PTPN9,
PTPRC, PTPRD, PTPRF, PTPRG, PTPRK, PTS, PVALB, PVR, PXN, PYCR1, PYDC1, PYGB, PYGL, PYGM, R3HDM1, R3HDM2, RAB11A, RAB11B, RAB12, RAB14, RAB17, RAB1A, RAB20, RAB22A, RAB24,
RAB25, RAB2A, RAB2B, RAB31, RAB39A, RAB39B, RAB3A, RAB42, RAB4A, RAB4B, RAB5A, RAB5B, RAB5C, RABL2A, RABL2B, RAC1, RAC2, RAC3, RAD51, RAF1, RAG1, RAG2, RALA, RALB, RALGAPA2,
RANBP2, RANBP6, RAP1A, RAP1B, RAP1GAP2, RAP2A, RAP2B, RAP2C, RAPGEF3, RAPGEF4, RASA1, RASD1, RASD2, RASGEF1A, RASGEF1B, RASGRF2, RASL10A, RASL10B, RASL11A, RASL11B, RASL12, RBAK, RBFOX1, RBFOX2, RBFOX3,
RBM14, RBM8A, RBMS1, RCBTB1, REL, RELA, RELN, REM1, REM2, REN, RERG, RERGL, REST, RFC5, RGN, RGS11, RGS18, RGS2, RGS20, RGS3, RGS4, RGS9, RHBDF1, RHEB, RHEBL1,
RHO, RHOA, RHOB, RHOBTB1, RHOBTB2, RHOBTB3, RHOC, RHOD, RHOF, RHOG, RHOH, RHOJ, RHOQ, RHOT1, RHOT2, RHOU, RHOV, RIC8B, RIMS1, RIT1, RIT2, RNASE1, RND1, RND2, RND3,
RNF10, RNF112, RNF128, RNF14, RNF2, RNF213, RNGTT, RNH1, RNPEP, ROCK1, RP1, RPA1, RPAP3, RPE, RPIA, RPS19, RPS27A, RPS3A, RPS4X, RPS6, RPS6KB1, RPTOR, RRAD, RRAS, RRAS2,
RSAD1, RSPH3, RSPO1, RSPO2, RSPO3, RTF1, RUNX1T1, RUNX2, RYR1, RYR2, RYR3, SAG, SALL1, SCARF1, SCARF2, SCG2, SCN10A, SCN4A, SCN5A, SCNN1G, SDHA, SDHB, SDHC, SDHD, SDSL,
SELL, SELP, SEMA3A, SEMA4F, SEMA5A, SEPTIN3, SERPINA1, SERPINA4, SERPINE1, SF1, SFPQ, SFRP1, SGCB, SGCD, SGK1, SGSM1, SGTA, SGTB, SH3PXD2B, SHBG, SHH, SHMT1, SHMT2, SIRAL1, SIRT1,
SIRT2, SKI, SLAMF1, SLC12A6, SLC16A1, SLC16A3, SLC16A4, SLC17A7, SLC1A3, SLC25A16, SLC25A21, SLC26A4, SLC26A5, SLC2A1, SLC2A10, SLC2A12, SLC2A14, SLC2A2, SLC2A3, SLC2A4, SLC39A12, SLC48A1, SLC4A4, SLC4A8, SLC6A1,
SLC6A12, SLC6A13, SLC6A3, SLC6A4, SLC6A6, SLC7A1, SLC8A1, SLC8A2, SLC8A3, SLC9A1, SLC9A3, SLC9B1, SLC9C1, SLIT2, SLIT3, SLMAP, SMAD1, SMAD2, SMAD3, SMAD4, SMAD5, SMAD9, SMARCA1, SMARCA2, SMARCA4,
SMG1, SMN1, SMTN, SMTNL1, SNAI1, SNAI2, SNAP23, SNAP25, SNCA, SOCS2, SOD1, SOD2, SOD3, SORBS1, SORBS2, SORCS1, SORCS2, SORCS3, SORL1, SORT1, SOX1, SOX10, SOX17, SOX2, SOX6,
SOX7, SOX9, SP1, SP7, SP8, SPAG1, SPAG9, SPARC, SPARCL1, SPECC1L, SPHKAP, SPI1, SPINT2, SPN, SPP1, SPRYD7, SPSB4, SQOR, SRC, SRF, SST, ST14, ST6GALNAC2, STAB1, STAB2,
STAP2, STAR, STAT1, STAT3, STAT5A, STAT5B, STIM1, STIP1, STK11, STK3, STK36, STK38, STK38L, STK4, STK40, STOML2, STUB1, STX1A, SUGT1, SULT1E1, SUMO1, SVIL, SYN1, SYNGAP1, SYNJ1,
SYNJ2, SYNPO2, SYP, TAB1, TAC1, TAGLN, TALDO1, TANC1, TANC2, TBATA, TBCD, TBP, TBX2, TBX3, TBX5, TBXA2R, TCERG1L, TCF3, TCIRG1, TCP10L3, TEAD1, TEAD2, TEAD3, TEAD4, TEF,
TEK, TERT, TFF1, TFRC, TGFB1I1, TGFB2, TGFB3, TGFBR1, TGFBR2, TGM2, TGM5, TGOLN2, TH, THADA, THBS1, THBS2, THBS4, THPO, THRA, THY1, TIMP1, TJP1, TJP2, TK1, TKT,
TKTL1, TLR2, TLR3, TLR4, TLR9, TMEM242, TMEM37, TMEM47, TMTC1, TMTC2, TMTC3, TMTC4, TNC, TNF, TNFAIP6, TNFSF15, TNNI1, TNNI3, TNNT1, TNS1, TOMM34, TOP2A, TP53, TP53BP1, TPI1,
TPO, TPR, TPST1, TPST2, TRAP1, TREH, TRIB1, TRIB2, TRIB3, TRIM17, TRIM21, TRIM23, TRIM28, TRIM39, TRIM56, TRPA1, TRPC1, TRPC3, TRPC4, TRPC5, TRPC6, TRPV1, TRPV4, TRPV6, TSC2,
TSFM, TSPO, TSSK1B, TSSK2, TSSK3, TSSK4, TSSK6, TTC12, TTC16, TTC19, TTC24, TTC28, TTC31, TTC32, TTC33, TTC4, TTC8, TTN, TTPA, TTR, TUB, TUSC1, TWIST1, TXK, TXN,
TXNDC9, TXNRD1, TYR, UBC, UBE3B, UBE4A, UBE4B, UBL4A, UBR5, UBXN7, UCP1, UCP2, UGP2, ULK4, UNC13C, UNG, UQCRFS1, UROD, USF2, USH2A, USP4, VASP, VAV1, VCAM1, VCAN,
VCL, VDAC1, VEGFA, VEZT, VIL1, VIP, VMAC, VPS51, VRK1, VRK2, VRK3, VTN, VWF, WAS, WDFY2, WDFY3, WDR77, WDTC1, WNT1, WNT3A, WNT5A, WRN, WT1, WWOX, WWTR1,
XDH, XG, XPO1, XPO5, XPO6, XRCC5, XRCC6, XYLB, YAP1, YWHAB, YWHAE, YWHAQ, YWHAZ, ZBTB38, ZBTB44, ZFHX4, ZFX, ZKSCAN1, ZMYND12, ZNF10, ZNF135, ZNF24, ZNF410, ZNF423, ZNF436,
ZNF438, ZNF44, ZNF501, ZNF569, ZNF592, ZNF629, ZNF646, ZNF77, ZP3, ZP4, ZSCAN29, ZSCAN4, ZYX
